# Nausea and vomiting

Organism: Homo sapiens
Source: Enrichr library PheWeb 2019
Set type: genes mapped to variants associated with a trait
Resource: http://pheweb.sph.umich.edu/

Genes (32):
GRM7 CTNNA2 USP12 SAMD12 DNAAF5 RNF13 ZNF608 EED PTPN6 TAS2R42 UNC13A ANKRD7 CAV3 PLA2G4A SEMA3D PRKAR1B MARCKS SSUH2 LDB2 SOX5 MC4R SUN1 SPATA6L PPARGC1A ZIC1
ANKUB1 NAA38 FMR1 GET4 TMEM132C TCEAL4 IQSEC1
